Compound: myo-inositol
Organism: Homo sapiens
Source: DSigDB
Evidence: text mining of abstracts

Genes named with it (98):
- CSH1 (chorionic somatomammotropin hormone 1): PMID 23692275, 24651434, 22230954, 24958871, 20576488
- SLC5A3 (solute carrier family 5 member 3): PMID 21887366, 21887366, 22190709, 22564531, 22564531, 22564531
- CYREN (cell cycle regulator of NHEJ): PMID 20303226, 21035554, 24650602, 23761624, 21330627, 23011898
- MTR (5-methyltetrahydrofolate-homocysteine methyltransferase): PMID 24839987, 21768043, 24468541, 23624073, 21674655, 19729541
- AURKB (aurora kinase B): PMID 22096099, 24135849, 21809331, 22622761, 23025827, 21534971
- BRD2 (bromodomain containing 2): PMID 23708322, 25010620, 22823904, 22612517, 24754924, 24601829
- CASP3 (caspase 3): PMID 22311048, 20038654, 20127021, 22561161, 21370375, 23736291
- PNPLA3 (patatin like domain 3, 1-acylglycerol-3-phosphate O-acyltransferase): PMID 24614687, 21414183, 24498189, 24763554, 24763554, 23512139
- XBP1P1 (X-box binding protein 1 pseudogene 1): PMID 24683410, 24683410, 20348926, 25050111, 25050111, 20146926
- VEGFA (vascular endothelial growth factor A): PMID 24022223, 24022223, 24567078, 21370375, 23575230
- PPIP5K2 (diphosphoinositol pentakisphosphate kinase 2): PMID 24768307, 24768307, 22119861, 21222653, 24586175
- PMPCA (peptidase, mitochondrial processing subunit alpha): PMID 23022135, 24614960, 23150559, 23086422, 22403078
- PPIP5K1 (diphosphoinositol pentakisphosphate kinase 1): PMID 23849059, 21554757, 23725456, 20624911, 22160571, 21222653
- F7 (coagulation factor VII): PMID 23034281, 23055753, 25004978, 21690378, 20484116, 23879866
- NLK (nemo like kinase): PMID 20345369, 21905706, 24350823, 20576690, 24971987
- INPP4B (inositol polyphosphate-4-phosphatase type II B): PMID 22121480, 22121480, 24091101, 23086422, 22403078
- MAPK3 (mitogen-activated protein kinase 3): PMID 23918875, 22522052, 20308311, 20484116, 20484116, 20180987
- CSF2 (colony stimulating factor 2): PMID 21917766, 22714729, 21872444, 23613008, 23151619, 23175732
- OPTN (optineurin): PMID 20724587, 22341461, 23967196, 21168889, 23658066, 22715467
- LONP1 (lon peptidase 1, mitochondrial): PMID 21901834, 22845613, 21936536, 21215641, 23190446, 23469864
- SYNJ1 (synaptojanin 1): PMID 20160082, 21316588, 21316588, 23804563, 23804563
- POLD4 (DNA polymerase delta 4, accessory subunit): PMID 22189555, 20070255, 22739135, 23564313, 19700217
- SOD1 (superoxide dismutase 1): PMID 21705666, 21940617, 21143004, 22143530, 23707774
- TSC1 (TSC complex subunit 1): PMID 22311048, 22164291, 20718038, 24651434, 23471434, 22403079
- CYSLTR2 (cysteinyl leukotriene receptor 2): PMID 23814062, 21525174, 20030631, 22491413, 22967907
- REG3A (regenerating family member 3 alpha): PMID 20297738, 20167072, 24554717, 23760933, 23205734, 20023146
- DDR2 (discoidin domain receptor tyrosine kinase 2): PMID 22031267, 21315037, 22129278, 19423614, 20719962, 23207114
- AKR1B1 (aldo-keto reductase family 1 member B): PMID 23094203, 22190709, 24149341, 22403805, 20335317
- PRRT2 (proline rich transmembrane protein 2): PMID 21596562, 21044681, 22969158, 21270292, 22005680, 20972263
- EPHB2 (EPH receptor B2): PMID 22384237, 23422749, 22522052, 24149341, 24958882, 23238745
- INPP5B (inositol polyphosphate-5-phosphatase B): PMID 24742366, 22341461, 21233288, 23658066, 22072788
- ATP8A2 (ATPase phospholipid transporting 8A2): PMID 20057083, 20645185, 20670831, 20453199, 20554898, 22684075
- HDAC2 (histone deacetylase 2): PMID 23139175, 23904210, 22543816, 22230954, 24958871, 24958871
- IMPA2 (inositol monophosphatase 2): PMID 21213002, 23739342, 23205734, 23205734, 20153384, 20567601
- PPARG (peroxisome proliferator activated receptor gamma): PMID 24022223, 24214898, 23529610, 22669334, 20070255
- GFAP (glial fibrillary acidic protein): PMID 20544858, 20310029, 24534010, 24091461, 23315172, 23608100
- MIOX (myo-inositol oxygenase): PMID 24333274, 21899302, 24066857, 22639659, 20117231, 21949134
- SCD (stearoyl-CoA desaturase): PMID 24867608, 22453974, 21881003, 21881003, 24685970
- INPPL1 (inositol polyphosphate phosphatase like 1): PMID 20114020, 21695085, 22328908, 20114025, 22194892, 20616095
- ERN1 (endoplasmic reticulum to nucleus signaling 1): PMID 21775630, 21146530, 23748775, 19942680, 23387983, 24683410
- HBB (hemoglobin subunit beta): PMID 21086482, 24377833, 21894911, 21154804, 23243248, 21370375
- CD4 (CD4 molecule): PMID 22370159, 20814235, 22772471, 21297425, 22849963
- ATP1B1 (ATPase Na+/K+ transporting subunit beta 1): PMID 24198396, 24885189, 22946343, 22946343, 24297934, 24297934
- SPARC (secreted protein acidic and cysteine rich): PMID 23943875, 22673904, 23624073, 24395428, 24117814, 22986054
- TAS2R62P (taste 2 receptor member 62, pseudogene): PMID 20399219, 22451319, 22760762, 22828014, 21955813, 23315172
- PTK2B (protein tyrosine kinase 2 beta): PMID 21649580, 22658648, 21310079, 22171534, 22121510, 20825209
- ITPK1 (inositol-tetrakisphosphate 1-kinase): PMID 23595027, 22308441, 22308441, 24465924, 24465924
- IMPA1 (inositol monophosphatase 1): PMID 20118926, 21933417, 20297738, 23739342, 23739342, 20547660
- GPX1 (glutathione peroxidase 1): PMID 21924699, 23474319, 24028624, 21115102, 20561554
- P2RY2 (purinergic receptor P2Y2): PMID 20554898, 21586365, 22129278, 22129278, 20679351
- TP53 (tumor protein p53): PMID 21078964, 21078964, 24657168, 19557511, 23544167
- TRAPPC9 (trafficking protein particle complex subunit 9): PMID 22808022, 21620478, 23799989, 21955813, 23315172
- IL6 (interleukin 6): PMID 20890215, 20351305, 20351305, 22403805, 24909288, 24909288
- IDE (insulin degrading enzyme): PMID 23439485, 21711903, 22415064, 21821916, 24913014, 23378337
- POTEF (POTE ankyrin domain family member F): PMID 21187345, 21124897, 24070252, 20236936, 24958882, 20626001
- WDTC1 (WD and tetratricopeptide repeats 1): PMID 20645185, 22362712, 20679351, 23207114, 23462569
- GHSR (growth hormone secretagogue receptor): PMID 24062249, 24062249, 22407166, 22407166, 22407166
- SLC7A1 (solute carrier family 7 member 1): PMID 21924699, 23474319, 21115102, 24690672, 23722502, 19667382
- IP6K3 (inositol hexakisphosphate kinase 3): PMID 20645182, 23439485, 23725456, 23725456, 24191012, 24191012
- ROS1 (ROS proto-oncogene 1, receptor tyrosine kinase): PMID 24885189, 23017909, 22739135, 23226203, 20727361, 19700217
- APP (amyloid beta precursor protein): PMID 20399219, 23011729, 22272621, 24338370, 22760762, 22828014
- IPPK (inositol-pentakisphosphate 2-kinase): PMID 22733447, 23884422, 22684075, 22745128, 22362712, 22362712
- ITPR3 (inositol 1,4,5-trisphosphate receptor type 3): PMID 20977457, 24867608, 19837865, 20427533, 21775194, 22245542
- POMC (proopiomelanocortin): PMID 21303649, 19851032, 19851032, 23286299, 24705707
- PTEN (phosphatase and tensin homolog): PMID 24236460, 22413754, 22645351, 22311048, 22164291, 20538496
- RNASEH2A (ribonuclease H2 subunit A): PMID 22189555, 21703174, 24465924, 24465924, 23564313, 23468551
- ACP1 (acid phosphatase 1): PMID 21372139, 22537350, 24641355, 24210883, 23822953
- DIANPH: PMID 20654688, 20335317, 21228107, 21652700, 21252517, 19896870
- TNF (tumor necrosis factor): PMID 24817116, 22955274, 20038654, 22409987, 20526344, 19922794
- HSD11B1 (hydroxysteroid 11-beta dehydrogenase 1): PMID 23467955, 24488919, 22635019, 23981814, 21584308, 21429726
- APPL1 (adaptor protein, phosphotyrosine interacting with PH domain and leucine zipper 1): PMID 21666675, 21666675, 21233288, 20133602, 22072788
- PHETA1 (PH domain containing endocytic trafficking adaptor 1): PMID 24456969, 20966218, 21666675, 22403074, 21233288, 21233288
- INPP5D (inositol polyphosphate-5-phosphatase D): PMID 22078222, 22876243, 22876243, 23209322, 23034281, 21695085
- INSR (insulin receptor): PMID 23839970, 20348926, 22884029, 23073831, 23073831, 21531028
- HSPA5 (heat shock protein family A (Hsp70) member 5): PMID 20030631, 22189555, 24970676, 24638036, 24638036
- ADCY8 (adenylate cyclase 8): PMID 22138111, 21586365, 21704162, 24877623, 23389926, 23389926
- PLCB4 (phospholipase C beta 4): PMID 22673525, 24296032, 23381992, 23890371, 24784135, 24784135
- SART3 (spliceosome associated factor 3, U4/U6 recycling protein): PMID 23459844, 21422750, 19834495, 22908014, 22715467
- IGFBP1 (insulin like growth factor binding protein 1): PMID 24614687, 19834495, 22171534, 20829391, 24313349, 24313349
- INS (insulin): PMID 22165685, 21608442, 24189751, 23764390, 25010620, 23232537
- RYR1 (ryanodine receptor 1): PMID 21112997, 24847270, 24845510, 23223241, 23223241, 23639769
- MTOR (mechanistic target of rapamycin kinase): PMID 23902363, 22307851, 22992733, 23104651, 23575230, 23050966
- ATF6 (activating transcription factor 6): PMID 23515532, 19942680, 19942680, 24135849, 23334697, 21809331
- PRDX2 (peroxiredoxin 2): PMID 21996606, 20429089, 20670831, 22160704, 23775694, 20554898
- IPMK (inositol polyphosphate multikinase): PMID 21035494, 22503973, 22940627, 22940627, 22889849, 22715467
- CBFA2T2 (CBFA2/RUNX1 partner transcriptional co-repressor 2): PMID 21035489, 20348926, 21779406, 24651434, 21266249, 24026800
- BPNT1 (3'(2'), 5'-bisphosphate nucleotidase 1): PMID 20670831, 24147788, 20435450, 24689790, 22715467
- USO1 (USO1 vesicle transport factor): PMID 24145773, 20236936, 23945194, 21156273, 23389926, 19913064
- ABCA1 (ATP binding cassette subfamily A member 1): PMID 22843669, 20163670, 24753179, 20616095, 22189555, 23045284
- SLC25A20 (solute carrier family 25 member 20): PMID 22387010, 24845510, 21145005, 19996992, 24753179, 23568659
- EGF (epidermal growth factor): PMID 20236936, 24498189, 21503961, 23110954, 19825976, 23583575
- INPP4A (inositol polyphosphate-4-phosphatase type I A): PMID 24069021, 22422700, 22986054, 20463662, 22403078
- TLK2 (tousled like kinase 2): PMID 21649580, 22121510, 24963594, 22509484, 23104651, 23583575
- BDNF-AS (BDNF antisense RNA): PMID 24702821, 24753179, 23864704, 23315172, 23608100, 23378337
- OCRL (OCRL inositol polyphosphate-5-phosphatase): PMID 21658948, 24499450, 24499450, 22896796, 23389333, 24742366
- LEP (leptin): PMID 20336370, 21303649, 20818642, 23286299, 25016972, 24142645
- ISYNA1 (inositol-3-phosphate synthase 1): PMID 22281492, 20689743, 23174187, 20935143, 21136082, 24350823
- KRIT1 (KRIT1 ankyrin repeat containing): PMID 19932145, 24901889, 21855216, 23226134, 23905644
